# ZNF735 (zinc finger protein 735)

Organism: Homo sapiens
Source: ChEA3 tissue library, upper GI
Content: genes co-expressed with the factor in samples of this tissue

Co-expressed genes (300):
SNRPCP11 SNRPCP10 KB-1907C4.2 CTD-2108O9.4 AC009237.11 PPIAP23 BCLAF1P2 TUBB3P1 H2AZP4 RP1-140J1.4 RPS12P24 RPL5P35 RP1-308E4.1 AF186192.5 GAGE12E THPO CTD-2248H3.1 RPL23AP38 RPL23AP75 SETP6 RP11-267J23.4 RP11-309L24.6 GRP PTMAP3 RP11-651P23.2
TMSB10P1 MTND2P29 RPL12P20 DRD2 IL12RB2 RP11-157K17.5 POM121L9P LINGO3 OTUD4P1 TCEA1P4 LYSMD1 NKAIN2 CTD-2179L22.1 PARP1P1 LINC00265-2P RPL5P26 FTH1P12 RP11-2H8.4 CPNE8 ZNF35 CTD-2207O23.10 TAFA5 RPS12P21 PPIAP15 GRIA4
PPIAP28 PLPPR5 PRSS48 JAKMIP3 RP11-481H12.1 MTND4P16 AC019050.1 ANKRD24 RP11-555K12.1 RPL21P24 BEX5 SPATA24 SERTAD4 SLC7A14 GLCE LAGE3P1 MTND2P26 STAC PIANP STXBP1 ABCA11P PNOC RP4-803A2.1 RP5-1106E3.1 MGAT4D
NKX2-3 ZNF436 OPRL1 SOX18 PRRX2 RPL21P33 CAMKV M1AP LRFN2 RPL6P21 NALF2 CAND2 SPATA2L ZNF418 RP11-257K9.8 OR7E55P CHRNA3 PTPN5 EFNA3 CLVS2 RPL21P107 GDF1 RP11-389C8.1 CACNA1B AC013429.4
CNTD1 PDIA2 EPHA10 PPIAL4D RPS4XP17 CCDC28B RP11-365O16.5 RIMS4 TTLL4 APBB2 CLEC18B PHOX2A C8orf44 APC RPL23AP55 RPL21P136 CHST8 RPL12P11 SLAMF6 SNPH NBEA SEMA4F RP11-812I20.2 SLC26A4 REEP1
CBLN3 CTD-2503O16.1 CCBE1 RP11-254A17.1 RPS4XP21 FANCM RAB6B GTF2IP7 C16orf95 FAM131C RPL32P31 GALNTL5 MTMR7 RPL23AP32 CLTCL1 FAM241B KDM1B TRIB2 OR7E21P RND2 MAGED4B AC008155.1 RP11-446E24.4 FCHO1 RP11-715I4.1
AC004967.7 HORMAD1 SOX8 ZNF112 CTNNA2 KCNA2 ZNF823 TRPV1 CCDC86 ZNF763 MAB21L1 RP3-507I15.1 NACAP5 GNAO1 SWT1 DLX6 SLC5A7 G6PC1 RP11-551L14.4 DRP2 EFCAB3 MFSD8 ZNF670-ZNF695 PPM1E HPCAL4
STAG3L1 PEX5L RPL7AP8 AKAP6 RPS17P5 PIWIL4 SARS2 FXYD7 RPL23AP93 TMEM145 RRP1 AL161905.1 RPS7P6 ZNF184 CHD5 COQ8B CAMTA1 RPL5P14 VAT1L MRPL53 LMF2 AC093642.5 MCHR2 SPOUT1 SEPTIN6
ZNF843 VENTXP4 DLGAP2 RP11-178C3.6 UBE2A CCDC167 GRK6 ANKS1B EXOSC4 TH ZNF575 NUDT9 RPL23AP59 RPS26P54 CRAMP1 CPNE4 SPAST HTR2A BEND7 TLK2P1 MARCHF4 FABP5P1 PLPPR2 NACAD CALY
GATAD2B CCDC97 SLC35F4 SC5D CALM1P1 GPR176 GRIK5 PTMAP8 RPL36P2 RPS3AP44 UROS RP11-621K7.1 C8orf82 ZBTB34 FBLL1 ERICH2 SLC13A1 FAM153CP RP11-152F13.13 HLTF MSL3B NAA10 RPL7AP30 ASIC1 PLXNA2
POLR2J2 SYNJ1 TBPL1 PCDHB7 GOLGA7B RPEL1 RP11-84O12.2 NOP10 AL031664.1 H2BW2 AC009245.3 NFKBID MGAT4C CTA-351J1.1 PRR36 ARHGAP26 C10orf88 FGF13 SRSF9 RP11-538P18.1 KRTAP4-16 RP11-259P15.1 ARL16 SNRPD2 ETV5
SLC38A8 SMIM10L2A RPSAP70 PIGZ ULBP1 CELF2 ASRGL1 RASD1 RP11-534L20.4 NOX4 ANKDD1A DDA1 MDGA2 ZC2HC1A PIGQ ALDH5A1 MMD COX6A1P2 NEDD8 LRRC37A7P GPR22 DYNLT3 THOC7 TXNL1 MT-CO3
